# KP-4

Organism: Homo sapiens
Source: Enrichr library DepMap CRISPR GeneDependency CellLines 2023
Set type: genes whose CRISPR knockout reduces the fitness of a cancer cell line
Resource: https://depmap.org/

Genes (414):
RHOA MT1G COX15 NDUFAF3 DPH6 MRPL48 PIGH PARS2 SSBP1 NDUFB2 IFNA21 SDHAF2 RIF1 BAP1 KRTAP21-1 IDH3A H3C11 BRCA2 TRMT10C TRNAU1AP MRPS25 MRPS7 NPM1 NDUFB1 PIK3R4
LRRC37B UQCRQ NDUFA5 RPSA RRN3 MBTPS2 PALB2 LENG1 BET1 PRCC PEX1 ISCA1 LGALS9 MRPS6 NDUFS1 ELMO2 SMG1 METTL1 UNC45A C1QBP AARS2 NFYA FOSL1 MTO1 IMMT
ZNF143 NDUFA9 XAGE3 NSMCE2 RBM10 PRDM10 KAT7 TKT YBEY TSLIG3B SDHB MRPL24 MRM3 PSMG1 GCSH UQCRB COX11 COQ2 ATP2B1 TUBD1 CACNB3 COASY GFM1 DDA1 MRPL58
MCAT PRAMEF18 H2BC3 NDUFA8 LSM12 CABIN1 TRMT61A GLRX5 UQCR10 MRPS33 NIPBL RNF40 MIMS1 RPL36A ORC3 PPA2 DHRS7B CEPT1 C18ORF21 KRAS MTRFR DPH1 TAF4 NUBPL MRPS2
HNRNPA1 PPP6C RTTN CCDC137 HSD17B10 EMC1 MPP3 MIPEP MRPL3 DDX1 HEXIM1 AQP7 POLR3D MRPL47 FIS1 FARS2 TSFM ACSL3 MRPL18 DICER1 NDUFA1 ATXN10 MED10 DPY30 ACOX1
NDUFAF5 CLK2 NGRN LGALS9B CEP55 CIT NR2C2AP ZNF658 CDS2 TUFM TMEM242 SLC25A26 PRPF39 SEPHS2 FCGR1A TIMM50 ITGB5 PTBP1 C3orf38 ATP5MG NUTM2A GGTLC1 TMSB10 QRSL1 KIF14
MRPL46 C1QTNF9B SNRPD3 EEFSEC PSPC1 PRORP NDUFA6 MRPL14 WDR70 CYB5B CPD NSUN4 ATP2C1 MCMBP RARS2 MRE11 UBIAD1 CTDNEP1 MRPL40 COX6C WARS2 TEFM TRUB2 COQ7 GTPBP10
TWNK COA7 EEF1A1 PAXIP1 OR4C46 CACYBP HIGD2A COXFA4 COX14 USP1 MRM2 HNRNPA2B1 MECR LIG1 MRPL16 ICE2 TRMT6 IMPDH2 MT2A USP18 SPAG5 RPUSD3 WDR48 SPRING1 TAF6L
SPATA31A7 POLR2M CHCHD3 MET SNRPA NARS2 MRPS15 NDUFA3 GRSF1 RPL23A TMEM41A COX19 SPRR1B ERAL1 ADAT3 MRPS26 MRPL19 LIN54 NSMCE1 ASH2L OR4D9 PTDSS1 RABL2A SLC4A7 SIVA1
OR4K1 MRPS35 RPS2 ZNF593 ATP5ME ECSIT CXXC1 MRPL9 THAP5 NUP58 DEPDC1 KRT8 EMC4 NFATC2IP KNTC1 ZBTB12 ZNF622 MRPL15 INTS4 PITRM1 WDR36 MEIOC MTIF2 DIAPH3 MRPS17
CDIN1 HSP90AB1 COA6 RCC1L MRPL50 DHX30 NDUFA13 YPEL1 LARS2 PNKP RPIA MTG1 NDUFS2 OR7G2 ENO1 AASDHPPT TOX4 COX5B GOLGA6B RTRAF POLR1D SCO1 RPL35A NDUFB11 TSEN34
TAF1D PTCD1 RPL6 COX4I1 DARS2 CAND1 PEX6 LRRC37A2 NDUFB6 PIN4 GATB STARD7 MRPS9 AHCYL1 ZNHIT1 MRPL51 ANAPC13 BCS1L ACAD9 SLC25A5 PLEKHM1 TMEM11 RPL13A ATP5PF MRPS28
VTI1B PF4 VEZT UQCC2 MRPL2 RPL15 TFB1M HARS2 MRPL20 LCE2C GFM2 ARMC5 ATAD5 PINX1 RPRD1B ATPAF2 FLII CYC1 XRCC2 SMARCA2 DNLZ RPUSD4 SLC31A1 PYURF HK2
ANKRD49 MRPL23 PRRC2A DPH2 MTRF1L OR4A5 POLR1G OXSM FASTKD5 MRPL11 OR4N2 MRPS31 FURIN RPL21 SEPTIN11 TUBE1 EARS2 COX10 WAC HEMK2 KRTAP19-3 POLG TUBA3C SMS MRPS18B
ALDOC IBA57 NDUFAF7 KMT2B CWC25 SREBF1 GADD45GIP1 GGT1 DOLK GTPBP8 MRPL28 HSPA14 REV3L NDUFB4 DROSHA SEPSECS CHD8 MRPS27 CARS2 PMVK LENG8 NAA35 PNISR HSD17B4 NDUFA2
YEATS2 RPS10 MRPL54 SP3 GPI POLG2 DDX28 SLIRP COA3 TXNRD1 NISCH ITGAV ATP5PO CCDC12 PTK2 OR4X1 TPRKB PDSS1 FASTKD4 PXN COA5 HMGN1 NDUFB8 KDM8 MICOS10
YTHDF2 THRAP3 METTL17 SEPTIN2 RPL7L1 WDR73 LIG3 RHOC AURKAIP1 MRPL17 NXT1 MTFMT LCE1F MRPL12
